Organism: Homo sapiens
Source: ChEA3 tissue library, skin
Content: genes co-expressed with the factor in samples of this tissue

Co-expressed genes (300):
RP11-286N22.8, SLC27A5, SLC35E3, TSLIG3C, AP4S1, NIBAN3, CA5A, C5AR2, RP11-307A17.2, SAG, ZBTB8B, ZNF556, MCF2L2, METTL2B, ZNF793, SPRYD4, MPLKIP, SCAND2P, CFAP92, ACBD7, A1BG, BCAS4, KIR3DX1, ZNF383, C15orf40,
ZNF8, SSTR2, ZNF713, CHST12, SCIMP, CATSPERG, EML6, OLA1P3, LRRC57, HCAR1, PCDHA4, FCAR, MORN3, ZNF766, ZNF382, GALR1, ZNF506, RASGRP3, ZNF774, ZNF169, GYG2P1, CLN3, RPS6KA5, CRYBB2P1, MTO1,
GTF2IRD2, SFXN2, PEX26, OPA3, PAAF1, KLRD1, EYS, NMNAT1, CTCFL, LRTOMT, ZNF844, C4orf36, GEMIN6, KCNB1, HYPK, FAM227A, ACOT11, TRIM73, L2HGDH, C12orf76, TOGARAM2, C2orf81, ZNF674, INO80C, NPFFR1,
ORAI2, RP11-153M7.3, FBXL18, HEMK1, DACT3, SCLY, ZNF554, FAM221A, ZNF445, WDR31, CHRNA7, PDZD7, CDKL5, ZNF665, TMEM192, MRPS17P1, FRRS1L, ZNF891, RP11-169L17.3, ZBTB8A, SPIB, ASB3, MBD5, GOSR1, MSH5,
KIF6, HAMP, KLB, CTD-2521M24.4, PPP5D1P, PGM5P2, F2RL3, LINC02210, RILPL1, IL12RB1, ZNF26, C2orf92, OPHN1, PARP15, DHODH, OPRD1, TAF8, HELB, SLC11A1, ZNF19, PKD1L2, C4BPB, NCMAP, RPP14, ADAMTSL3,
CNKSR3, RILPL2, ZNF785, HERC2P8, SPATA6L, ZDHHC24, ZNF814, RP5-1000K24.2, SPN, GLIPR1L2, RPAIN, CYP3A5, PTGES3L, HERC2P5, SLC14A2, LRCH3, MEFV, ZNF557, CHST6, ZNF101, STAG3L3, NUGGC, P2RX5-TAX1BP3, CTC-281F24.3, TMEM120B,
CCDC30, DMAC2L, RAD51D, CCDC90B, WTIP, MGAT4C, TMEM266, TCF23, SPACA6, CYSLTR1, TMEM116, ZNF587, TMEM213, WHAMMP2, ORC4, SLC28A2, TMEM236, EFCAB12, CAPS, SLC60A2, CRX, METTL21A, ADGRD2, CATSPERB, ABHD1,
CACNG8, AC073065.3, RNF115, PRR19, GATD1, RDH16, PDE4C, ABCB9, CEACAM22P, PSMG4, PDE6A, FAM228B, INPP5B, STPG1, TMC2, XKR9, KLHL33, RP11-586D19.1, PSPN, WHAMMP3, RP11-252A24.2, WDPCP, MTRFR, CTRC, RP11-111M22.2,
KCNA7, CH17-472G23.2, USP8, ACSM2B, LINC02898, EFHC1, ANKLE1, RP11-644F5.10, SPIRE2, SLC26A8, DRC8, USHBP1, RPLP0P2, KIAA2012, ETF1P2, SMIM31, ASB18, RBM22P2, FTO, GSTO2, LY9, SYT5, ZNHIT3, ETFB, TPTE2P2,
POLR2J3, RPS6KL1, ZNF154, ATP1A4, CLN5, EFCAB3, ZC3H12D, ZNF788P, CYP1A2, PTGR2, DRAXIN, ZBTB25, NRDE2, TRMT10B, ST8SIA5, RRN3P1, ZBTB3, TCTN1, KCNG4, TLCD2, TCAF2, FBXO24, CTD-2554C21.2, ODF2L, PLEKHD1,
KIAA1328, PABIR3, GSG1, CCDC163, IZUMO2, MYT1L, HLA-L, RPAP2, AC156455.2, DLEU1, SCN3B, CMC2, NPAP1, CFAP97D1, NOPCHAP1, MAPT, IYD, ZNF765, IRGQ, DELEC1, FGF13, SLC19A3, LRRC74B, PTCHD1, CFAP54,
P2RX4, KYNU, NLRP12, PIGP, HTRA4, TERB1, GCNT3, ZNF562, STOML1, SLC25A45, STAG3L2, RP11-455G16.1, SULT2A1, C8orf34, BORCS8, TRIM52, ZNF396, ZNF829, CLNK, SLC25A16, AP3B2, TTC7B, C5AR1, CCL5, AC016712.1

Transcription factor: HINFP (histone H4 transcription factor)
